Organism: Homo sapiens
Source: DisGeNET, all sources
Class: Anatomical Abnormality

Score 0.1 to 0.3 (7):
BRAF, CTNNB1, NF2, PDGFB, SMARCB1, SUFU, CDH23

Score below 0.1, mostly text-mined (1):
PROP1

Disease: Pituitary gland enlarged
UMLS: C0342422
